Organism: Homo sapiens
Source: Harmonizome dataset DISEASES Experimental Gene-Disease Association Evidence Scores
Set type: disease
Association: gene-disease associations by integrating evidence from experimental studies
Measurement: genetic association by data aggregation from genome-wide association and other genetic association studies

Genes (417):
G6PC2, MADD, HLA-DRB1, HLA-DQA1, ASCL2, RSBN1, IL2RA, SH2B3, ABO, RNLS, MICA, PCSK1, FN3KRP, NOTCH4, HK1, PRRC2A, LY6G6C, MPIG6B, BAG6, GPANK1, VWA7, ARAP1, NEU1, FTO, GCK,
HLA-C, MAEA, ERBB3, HFE, C2CD4A, TNXB, HLA-DOB, ATF6B, IKZF4, HSPA1L, ABCB11, PSMB9, WHR1, DDX39B, SKIC2, RNF5, APOM, MICB, SLC44A4, C6orf15, MUCL3, C6orf47, HECTD4, HLA-B, EHMT2,
NAA25, CLEC16A, MTMR3, HORMAD2, ADRA2A, CTLA4, HHEX, GCKR, FADS1, BCL11A, CTRB1, CTSH, PTPN2, CRY2, TMPRSS6, SNHG32, RPP21, GLIS3, RBM17, ABHD16A, MTNR1B, CETP, MUC21, LTA, APOC1,
NFKBIL1, TUBB, CENPW, AGPAT1, BLTP1, GSDMB, SLC2A2, LSM2, PPP1R11, PTPN22, BRD2, GIPR, NCR3, IER3, ABCF1, PROX1, CDKAL1, FITM2, SIRPG, FCRL3, TRIM26, HLA-DMA, PRRT1, TAP1, CD69,
ARPIN, IFIH1, PRKD2, POLR1H, GCC1, LY6G5B, PSORS1C1, LMO7, TRIM31, TRIM40, PSMB8, MEG3, TYK2, ZFAND3, LY6G6F, PRC1, PAX4, LARP6, HLA-E, HNF4A, DUSP9, OR5V1, AIF1, PPP1R18, SPC25,
PHYHIPL, THADA, NDUFAF6, TP53INP1, KCNJ11, SMARCE1, CCNQ, HLA-DPB1, IL10, IGF1, HLA-DPB2, OR2H1, SRR, JAZF1, H3C10, SPTA1, SGSM2, TH, C11orf65, RASGRP1, HLA-J, EFR3B, LOC399716, HMGA2, ATP11AUN,
SKAP2, HLA-DOA, OAS1, SPRY2, RING1, GRK5, MADCAM1, HLA-DPA1, DLL1, LAMA1, GAB3, HMG20A, CTBP1-DT, COBLL1, ANK1, CD226, CDC123, SLC30A8, PEPD, WFS1, NUPR1, ADAMTS9, COL1A2, ZMAT4, POU5F1,
APOB, SGCG, MAS1L, HNF1A, OASL, LY6G5C, KCNK16, CHCHD2P9, ST6GAL1, NPRL3, SDHAF4, C2CD4B, VPS26A, COBL, NOTCH2, H2BC15, ZNF438, ZNF311, ADCY5, TMEM163, FZD3, PSRC1, MTAP, UBASH3A, KCNQ1,
TCF7L2, PRKCQ, VPS13C, INS, SMARCAD1, SNX7, UMOD, IGF2-AS, C1QTNF6, IGF2, NOG, AHI1, DCD, SLC9B2, THSD4, PGM1, PCNX2, CXCR4, SLC39A10, TNFRSF11B, ARHGAP15, IL2, LPL, DNAH2, SEC61G,
CADPS, ZSWIM3, AP3B1, CAMTA1, DARS2, CETN3, TMEFF2, SASH1, PCNX1, HPSE2, ADAD2, FOSL2, IDE, AZIN1, SLC31A2, NALF1, COX6A1, PCBP3, NR1I3, BACH2, TSPAN8, LIPC, ZBTB20, HLA-DQA2, IGF2BP2,
SYT1, KCNK2, RPS12, STXBP6, RBM26, PPARG, SORCS2, EIF2B5, LPAR3, KIF11, RHOU, HNF1B, GALNT18, RBMS1, PDS5B, MPHOSPH6, ZNF385D, ZPBP2, BTG1, GABRG3, KCNU1, CCN4, TEDDM1, PDE1C, RBM38,
IL2RB, PALM2AKAP2, FGF4, PDE4B, AMPD3, SPATA31B1P, KCNC2, ZPLD1, PLAC9, TNP2, CACNA1D, ZBTB16, PPP2R2C, CNTN6, HFM1, ZFPM2, SNURF, TGFBR3, NTN1, GAS1, NCOA1, AKR1E2, SLCO3A1, MAP3K1, SCARB2,
ABCA1, KLHL42, CACNA1C, LIMK2, TBC1D21, VEGFA, CCBE1, ADIPOQ, HDAC9, HUNK, PRDM5, ANXA11, PTGFRN, PTH1R, ACHE, SHROOM2, TCERG1L, SYK, ZNF350, ADGRV1, CASR, TGFBR2, REEP3, CACNG2, SPECC1,
LONRF2, POM121L4P, MED13L, BPI, ARID1B, POU5F1B, DGKB, CCNJL, PDZD2, PTPDC1, SACK1B, ASS1P10, SEC23A, CDH13, EEF1E1, TMEM135, BNC2, CFB, ADAD1, PRKD1, TMEM61, SDHAF3, IGFBP3, SEC16B, IL1RAPL2,
PTPRM, PTPRD, AMY1A, AUH, SEZ6L, IL25, ALPP, VPS13A, SLC44A3, TCEAL2, STAC, SAP30L, CR2, XXYLT1, KCNA10, CHSY3, NMNAT2, CACNG3, PEX5L, SLC35B3, TRERF1, USP12, COL4A1, CAPSL, CHUK,
STK32C, PIEZO2, SLC19A3, IL7R, PRL, IL1B, CPVL, LINC00523, CDK1, ANKRD50, SI, ELMO1, CCDC33, ZNF239, MACROD2, TRAFD1, KLHL1, STUM, OR7E85P, ICA1, DLGAP2, MARCHF1, LPIN2, C8orf48, OLIG2,
ACP7, RPL6, WWOX, PLS1, CCDC92, KIAA1671, IL1A, PTPRR, ARGLU1, VAV2, TSPAN5, FOXP1, ULBP3, DSG3, ANTXR2, ZFAND6, ZNF608

Gene set: diabetes mellitus
